Organism: Homo sapiens
Source: Enrichr library GO Biological Process 2026
Set type: genes annotated to a Gene Ontology biological process
Resource: http://www.geneontology.org/

Genes (14):
ACE AGTR1 AGT CAV1 SLC30A10 SRC CA2 RELA PRKCD NFKB1 AHCYL1 CAMK2A PLA2G2A SLC26A6

Gene list: Cellular Response to Angiotensin (GO:1904385)
